microRNA set: SEC11C
Species: Homo sapiens
Database: miEAA, NPInter mature

microRNAs (19):
- hsa-miR-3126-3p
- hsa-miR-1915-3p
- hsa-miR-1305
- hsa-miR-7-2-3p
- hsa-miR-576-3p
- hsa-miR-7-1-3p
- hsa-miR-4281
- hsa-miR-1825
- hsa-miR-579-3p
- hsa-miR-133b
- hsa-miR-520f-3p
- hsa-miR-664a-3p
- hsa-miR-133a-3p
- hsa-miR-873-5p
- hsa-miR-183-3p
- hsa-miR-4282
- hsa-miR-205-3p
- hsa-miR-589-3p
- hsa-miR-622
